Compound: PD086061
Species: Homo sapiens
Database: Probes & Drugs

Targets (23):
- AKT1 (AKT serine/threonine kinase 1): biochemical pActivity 5.1
- BLK (BLK proto-oncogene, Src family tyrosine kinase): biochemical pActivity 6.0
- CSF1R (colony stimulating factor 1 receptor): biochemical pActivity 6.2
- CSNK1D (casein kinase 1 delta): biochemical pActivity 5.6
- DYRK3 (dual specificity tyrosine phosphorylation regulated kinase 3): biochemical pActivity 5.3
- KIT (KIT proto-oncogene, receptor tyrosine kinase): biochemical pActivity 5.8
- MAP4K2 (mitogen-activated protein kinase kinase kinase kinase 2): biochemical pActivity 5.5
- MAP4K5 (mitogen-activated protein kinase kinase kinase kinase 5): biochemical pActivity 5.6
- MAPK1 (mitogen-activated protein kinase 1): biochemical pActivity 6.7
- MAPK10 (mitogen-activated protein kinase 10): biochemical pActivity 8.26
- MAPK8 (mitogen-activated protein kinase 8): biochemical pActivity 7.92
- MAPK9 (mitogen-activated protein kinase 9): biochemical pActivity 7.84
- MARK2 (microtubule affinity regulating kinase 2): biochemical pActivity 5.2
- MARK4 (microtubule affinity regulating kinase 4): biochemical pActivity 5.4
- MELK (maternal embryonic leucine zipper kinase): biochemical pActivity 6.8
- MINK1 (misshapen like kinase 1): biochemical pActivity 5.3
- PBK (PDZ binding kinase): biochemical pActivity 5.4
- PRKD2 (protein kinase D2): biochemical pActivity 6.1
- PRKD3 (protein kinase D3): biochemical pActivity 6.1
- ROCK1 (Rho associated coiled-coil containing protein kinase 1): biochemical pActivity 5.5
- ROCK2 (Rho associated coiled-coil containing protein kinase 2): biochemical pActivity 5.7
- RPS6KB1 (ribosomal protein S6 kinase B1): biochemical pActivity 6.1
- TYRO3 (TYRO3 protein tyrosine kinase): biochemical pActivity 5.6
